immune response
Mus musculus, miEAA, miRPathDB GO Biological process mature

microRNAs (20):
- mmu-miR-1194
- mmu-miR-1224-5p
- mmu-miR-133b-3p
- mmu-miR-135a-5p
- mmu-miR-135b-5p
- mmu-miR-151-5p
- mmu-miR-1843a-3p
- mmu-miR-1968-5p
- mmu-miR-27a-5p
- mmu-miR-3058-5p
- mmu-miR-3077-3p
- mmu-miR-328-3p
- mmu-miR-335-5p
- mmu-miR-344c-3p
- mmu-miR-369-5p
- mmu-miR-409-3p
- mmu-miR-486a-5p
- mmu-miR-486b-5p
- mmu-miR-493-3p
- mmu-miR-673-3p
